X-linked chronic idiopathic intestinal pseudo-obstruction
Rattus norvegicus, Alliance of Genome Resources disease annotations

An intestinal pseudo-obstruction that has material basis in mutations in the FLNA gene on chromosome Xq28.

Identifier: DOID:0080681
Synonyms: CIIP; CIIPX; CIIP, X-LINKED; Congenital Idiopathic Intestinal Pseudoobstruction; Intestinal pseudoobstruction chronic idiopathic; Intestinal Pseudoobstruction, Neuronal, Chronic Idiopathic, with Central Nervous System Involvement
Parent terms: is a X-linked recessive disease; is a intestinal pseudo-obstruction
Evidence codes: IEA electronic annotation

Associated genes (1):
- Flna (filamin A): implicated via orthology, IEA based on FLNA (Hsa)
